# mRNA 3'-splice site recognition

Organism: Caenorhabditis elegans
Source: Gene Ontology annotations
Aspect: biological process
Evidence codes: IBA biological aspect of ancestor; IMP mutant phenotype

Recognition of the intron 3'-splice site by components of the assembling U2- or U12-type spliceosome.

Genes annotated directly (3):
- isy-1 (Protein isy-1): involved in, IBA
- mog-2 (putative U2 small nuclear ribonucleoprotein A'): involved in, IMP PMID:21504747
- uaf-1 (Splicing factor U2AF 65 kDa subunit): involved in, IMP (has input unc-93) PMID:19893607

Identifier: GO:0000389
Synonyms: nuclear mRNA 3'-splice site recognition
Parent terms: is a mRNA splice site recognition
